autosomal recessive nonsyndromic deafness 26
Rattus norvegicus, Alliance of Genome Resources disease annotations

An autosomal recessive nonsyndromic deafness that has material basis in homozygous mutation in the GAB1 gene on chromosome 4q31.

Identifier: DOID:0110484
Synonyms: autosomal recessive deafness 26; AUTOSOMAL RECESSIVE NONSYNDROMIC HEARING LOSS 26; DFNB26
Parent terms: is a autosomal recessive nonsyndromic deafness
Evidence codes: IEA electronic annotation

Associated genes (1):
- Gab1 (GRB2-associated binding protein 1): implicated via orthology, IEA based on GAB1 (Hsa)
